microRNA set: ZNF470
Species: Homo sapiens
Database: miEAA, miRTarBase mature

microRNAs (17):
hsa-miR-3124-3p, hsa-miR-6753-5p, hsa-miR-6739-3p, hsa-miR-6780a-3p, hsa-miR-4723-3p, hsa-miR-6769b-3p, hsa-miR-3183, hsa-miR-1911-3p, hsa-miR-4684-5p, hsa-miR-375-3p, hsa-miR-6881-3p, hsa-miR-6853-3p, hsa-miR-670-3p, hsa-miR-7111-3p, hsa-miR-1206, hsa-miR-1238-3p, hsa-miR-452-3p
